Organism: Homo sapiens
Source: DisGeNET, curated associations
Class: Disease or Syndrome

Associated genes (15):
- MT-ND6 (mitochondrially encoded NADH dehydrogenase 6): score 0.90; CTD, UNIPROT; 7 papers
- MT-ND1 (mitochondrially encoded NADH dehydrogenase 1): score 0.70; CTD, UNIPROT; 11 papers
- MT-ND4 (mitochondrially encoded NADH dehydrogenase 4): score 0.70; CTD, UNIPROT; 6 papers
- MT-ND5 (mitochondrially encoded NADH dehydrogenase 5): score 0.68; CTD, UNIPROT; 4 papers
- MT-ATP6 (mitochondrially encoded ATP synthase 6): score 0.65; CTD, UNIPROT; 1 papers
- MT-ND4L (mitochondrially encoded NADH 4L dehydrogenase): score 0.65; CTD, UNIPROT; 1 papers
- MT-CYB (mitochondrially encoded cytochrome b): score 0.64; CTD, UNIPROT; 1 papers
- MT-CO3 (mitochondrially encoded cytochrome c oxidase III): score 0.61; CTD, UNIPROT; 1 papers
- MT-ND2 (mitochondrially encoded NADH dehydrogenase 2): score 0.60; CTD, UNIPROT; 2 papers
- RPE65 (retinoid isomerohydrolase RPE65): score 0.52; CTD, GENOMICS_ENGLAND; 2 papers
- NDUFS2 (NADH:ubiquinone oxidoreductase core subunit S2): score 0.40; ORPHANET; 1 papers
- IL1A (interleukin 1 alpha): score 0.30; CTD; 1 papers
- IL1B (interleukin 1 beta): score 0.30; CTD; 1 papers
- MT-CO1 (mitochondrially encoded cytochrome c oxidase I): score 0.30; ORPHANET; 1 papers
- LRAT (lecithin retinol acyltransferase): score 0.30; CTD; 2 papers

Disease: Optic Atrophy, Hereditary, Leber
UMLS: C0917796
